Organism: Homo sapiens
Source: GeneSigDB
Tissue: Leukemia
Study organism: Human
Platform: affy_HuGeneFL
Source paper: PMID 12586635, Figure1cb1

Genes (24):
- SP140 (SP140 nuclear body protein)
- CTDSP2 (CTD small phosphatase 2)
- DCTN1 (dynactin subunit 1)
- BCAP31 (B cell receptor associated protein 31)
- CIB1 (calcium and integrin binding 1)
- RFC1 (replication factor C subunit 1)
- CBLB (Cbl proto-oncogene B)
- RAB2A (RAB2A, member RAS oncogene family)
- HHEX (hematopoietically expressed homeobox)
- NAB2 (NGFI-A binding protein 2)
- FRG1 (FSHD region gene 1)
- PRKCB (protein kinase C beta)
- SLC2A3 (solute carrier family 2 member 3)
- TFF2 (trefoil factor 2)
- TMED10 (transmembrane p24 trafficking protein 10)
- ECH1 (enoyl-CoA hydratase 1)
- TUBA4A (tubulin alpha 4a)
- CTBP1 (C-terminal binding protein 1)
- HMGB2 (high mobility group box 2)
- COX5B (cytochrome c oxidase subunit 5B)
- CORO1A (coronin 1A)
- SECISBP2L (SECIS binding protein 2 like)
- GIT2 (GIT ArfGAP 2)
- EHMT2 (euchromatic histone lysine methyltransferase 2)

Signature: Leukemia_Vallat03_27genes
Figure 1cb. Microarray data analysis showing relative down regulated gene expression levels of the B-CLL subset resistant to irradiation-induced apoptosis. (C) Comparisons between resistant samples only  before and after irradiation (R 1/R1  R 2/R2 Rm /Rm1)  showed modified expression of 58 transcripts (31 up- and 27 down-regulated). The green (down-regulation) to red (up-regulation) color scale indicates the relative values (fold change  FC) of gene expression levels.
